AP-2 adaptor complex
Homo sapiens, Harmonizome dataset GO Cellular Component Annotations 2023

A heterotetrameric AP-type membrane coat adaptor complex that consists of alpha, beta2, mu2 and sigma2 subunits, and links clathrin to the membrane surface of a vesicle; vesicles with AP-2-containing coats are normally found primarily near the plasma membrane, on endocytic vesicles. In at least humans, the AP-2 complex can be heterogeneric due to the existence of multiple subunit isoforms encoded by different alpha genes (alphaA and alphaC). (Gene Ontology, GO_0030122)

Link: http://amigo.geneontology.org/amigo/term/GO:0030122
Set type: cellular component
Association: gene-cellular component associations from curated gene annotations
Measurement: association by literature curation

Genes (9):
- AP2B1 (adaptor related protein complex 2 subunit beta 1)
- AP2A2 (adaptor related protein complex 2 subunit alpha 2)
- SLC18A3 (solute carrier family 18 member A3)
- STON1 (stonin 1)
- SGIP1 (SH3GL interacting endocytic adaptor 1)
- AP2A1 (adaptor related protein complex 2 subunit alpha 1)
- AP2M1 (adaptor related protein complex 2 subunit mu 1)
- AP2S1 (adaptor related protein complex 2 subunit sigma 1)
- STON2 (stonin 2)
